molluscum contagiosum
Danio rerio, Alliance of Genome Resources disease annotations

A viral infectious disease that results in infection located in skin, has material basis in Molluscum contagiosum virus (Molluscipoxvirus molluscum), which is transmitted by contact with the skin, and transmitted by fomites. The infection has symptom lesions which are flesh-colored with a pit in the center.

Identifier: DOID:8867
Parent terms: is a milker's nodule; is a Viral Skin Diseases
Evidence codes: IEA electronic annotation

Associated genes (1):
- tlr2 (toll-like receptor 2): marker via orthology, IEA based on TLR2 (Hsa)
